Organism: Nakaseomyces glabratus CBS 138
Source: Gene Ontology annotations
Aspect: molecular function
Evidence codes: IDA direct assay; IEA electronic annotation; IMP mutant phenotype

Genes annotated directly (2):
- ATH1: enables, IDA PMID:33146242
- NTH1: enables, IMP PMID:33356857; IEA

GO term: alpha,alpha-trehalase activity
Catalysis of the reaction: alpha,alpha-trehalose + H2O = 2 D-glucose.
Identifier: GO:0004555
Parent terms: is a trehalase activity
